# glycogen metabolic process

Organism: Homo sapiens
Source: Gene Ontology annotations
Aspect: biological process
Evidence codes: IBA biological aspect of ancestor; IDA direct assay; IEA electronic annotation; IMP mutant phenotype; ISS sequence or structural similarity; NAS non-traceable author statement; TAS traceable author statement

The chemical reactions and pathways involving glycogen, a polydisperse, highly branched glucan composed of chains of D-glucose residues in alpha-(1->4) glycosidic linkage, joined together by alpha-(1->6) glycosidic linkages.

Genes annotated directly (15):
- GSK3B (glycogen synthase kinase 3 beta): involved in, IDA PMID:8638126
- PHKA1 (phosphorylase kinase regulatory subunit alpha 1): involved in, TAS PMID:7874115; IEA
- UGP2 (UDP-glucose pyrophosphorylase 2): involved in, IBA
- PHKB (phosphorylase kinase regulatory subunit beta): involved in, TAS PMID:9402963; IEA
- PYGM (glycogen phosphorylase, muscle associated): involved in, TAS PMID:9633816
- GBE1 (1,4-alpha-glucan branching enzyme 1): involved in, TAS PMID:8613547
- PHKG2 (phosphorylase kinase catalytic subunit gamma 2): involved in, TAS PMID:8896567; IEA; IBA
- GYS1 (glycogen synthase 1): involved in, IEA
- PHKG1 (phosphorylase kinase catalytic subunit gamma 1): involved in, IEA; IBA
- PRKAG2 (protein kinase AMP-activated non-catalytic subunit gamma 2): involved in, IMP PMID:11827995; IMP PMID:15877279
- PYGL (glycogen phosphorylase L): involved in, IMP PMID:10980448; IMP PMID:17705025; IEA
- PPP1R3C (protein phosphatase 1 regulatory subunit 3C): involved in, ISS
- EPM2A (EPM2A glucan phosphatase, laforin): involved in, IMP PMID:25538239; NAS PMID:9931343
- G6PC1 (glucose-6-phosphatase catalytic subunit 1): involved in, TAS PMID:8211187
- PHKA2 (phosphorylase kinase regulatory subunit alpha 2): involved in, IEA

Further genes annotated to more specific terms (24):
GYG1, GYG2, WDR45B, ATG2B, NR1D1, GYS2, GAA, ATG12, WIPI2, PYGB, STBD1, WDR45, ATG2A, PGM2, PGM1, PER2, RB1CC1, AKR1E2, ATG3, NHLRC1, WIPI1, AGL, GABARAPL1, ACADM

Identifier: GO:0005977
Synonyms: glycogen metabolism
Parent terms: is a energy reserve metabolic process; is a glucan metabolic process
Child terms with annotated genes: glycogen biosynthetic process (14); glycogen catabolic process (23)
